Organism: Xenopus laevis
Source: Gene Ontology annotations
Aspect: biological process
Further genes annotated only to more specific terms: 613
Evidence codes: IEA electronic annotation

Genes annotated directly: acts upstream of or within, IEA (21):
lmo7.S, cblb.L, itsn1.L, gsg1.L, cbl.S, plk2.S, hip1.L, neurl1.S, bmp4.S, plk3.S, plk3.L, cbl.L, nedd4.S, neurl1.L, bmp4.L, plk2.L, rptor.L, nedd4.L, cblb.S, lmo7.L, cblc.S

GO term: regulation of signaling
Any process that modulates the frequency, rate or extent of a signaling process.
Identifier: GO:0023051
Parent terms: is a regulation of biological process
Regulates: regulates signaling
Child terms with annotated genes: regulation of receptor recycling (3); regulation of signal transduction (587); positive regulation of signaling (208); negative regulation of signaling (211); regulation of hormone secretion (12); regulation of Wnt protein secretion (3); regulation of trans-synaptic signaling (14)
